RTF1 (RTF1 homolog, Paf1/RNA polymerase II complex component)
Homo sapiens, TransmiR v3, ChIP-seq

Level 1: binding at a predicted promoter (20):
hsa-mir-4685, hsa-mir-1296, hsa-mir-10396a, hsa-mir-559, hsa-mir-3648-2, hsa-mir-597, hsa-mir-1302-10, hsa-mir-6740, hsa-mir-624, hsa-mir-7705, hsa-mir-4651, hsa-mir-6724-3, hsa-mir-5703, hsa-mir-6859-2, hsa-mir-1302-3, hsa-mir-6859-3, hsa-mir-4442, hsa-mir-4666a, hsa-mir-4522, hsa-mir-558

Level 2: binding at a promoter supported by high-throughput data (3):
- hsa-mir-107
- hsa-mir-6084
- hsa-mir-1302-11
